larval A1-7-innervating SN motor neuron
Drosophila melanogaster, Alliance of Genome Resources curated wild-type expression

Motor neuron that innervates the muscles of larval abdominal segments A1-7 and which fasciculates with the segmental nerve. Its soma is located in the same segment as the muscle it innervates. The dendritic domain of the motor neuron is located posteriorly to the dendritic domain of the ISN motor neurons.

Identifier: FBbt:00110214
Parent terms: is a larval abdominal segmental nerve neuron; is a embryonic/larval motor neuron
Child terms with annotated genes: larval A1-7-innervating VA1 motor neuron (1); larval A1-7-innervating LT2/LT3 motor neuron (1); larval A1-7-innervating LT3 motor neuron (1); larval A1-7-innervating SBM motor neuron (1)

Genes expressed here (1):
- stan (starry night): (embryonic stage 14, immunohistochemistry) PMID:19146847; (embryonic stage 15, immunohistochemistry) PMID:19146847; 1 more

Further genes annotated to more specific terms (3):
- eg (eagle)
- exex (extra-extra)
- gsb-n (gooseberry-neuro)
